Organism: Homo sapiens
Source: ChEA3 tissue library, prostate
Content: genes co-expressed with the factor in samples of this tissue

Co-expressed genes (300):
RP11-46A10.8, PDCL3P6, RP11-488L18.6, GS1-304P7.2, AC105402.3, ARPC3P2, CHCHD2P5, RP11-365O16.5, AC109829.1, RP11-565P22.6, RP11-426K3.1, HDAC1P2, MTCO1P17, ECEL1P2, RP11-565J7.1, RPL23AP36, AC105402.2, TGIF2P1, BEST2, MTATP6P26, AC121251.1, AC007279.2, RP11-395P16.1, AC108463.2, RP11-585F1.6,
CYCSP4, RPL18AP7, CTA-215D11.4, FUCA1P1, FAM228A, RDH8, AC006461.2, AC140076.1, RP11-690I21.1, MTATP6P16, AC073415.2, MTATP6P17, RP11-1029M24.4, MTND5P35, LAMTOR5P1, NXPH2, AKR7A2P1, MTND3P2, RP11-287D1.3, MTCO1P21, RP4-631H13.4, AC073410.1, RP11-562I5.2, DUTP6, PRR13P1,
RP11-175B9.2, CPO, RP11-739N20.3, AC094019.4, GPR75-ASB3, RP11-439E19.6, HMGB1P27, SMARCE1P6, MTCO2P16, EMX1, AC074117.13, AGPS-DT, LCE5A, AC016700.6, ATP5MC2P3, RP11-173A6.2, DPPA2P2, FANCD2OS, MTND4P23, COX6CP14, AC011742.3, DUSP5P1, AC092798.2, RP5-1087E8.2, POLHP1,
CHRND, RP11-586E1.1, AC097523.1, TPRX1, PRLH, RPL23AP23, RP11-349N19.2, RPL34P6, MTND4P26, PDC, AC009336.19, RP11-291L19.1, ASS1P2, BOLA2P2, MTCO2P17, SLC22A14, MTCO3P17, PHB1P11, CTD-2248H3.1, AC009303.3, RP11-479F13.1, RP11-488L18.3, RPL21P32, ABCG8, AC110299.5,
CTA-253N17.1, PPP2R2DP1, PGAM1P4, C1orf146, MTND5P14, MTND5P18, RP13-1056D16.2, RP4-800M22.2, SEC13P1, MTND4P11, MTND5P28, EEF1B2P7, RP5-1061H20.3, TPMTP2, AC064836.3, WDR64, RP11-378J18.6, SPATA46, RP11-466F5.3, NTSR2, MTCO3P43, RP11-537E18.1, AC093162.3, LYG2, AC008280.1,
PNPLA5, OR2T32P, OR2T8, BANF1P4, RP11-68I18.2, OR2L8, KRT8P15, OR2L9P, MTND5P21, RPSAP26, OR2AK2, USP29, RP11-363I22.3, CIAO2AP2, SPMIP3, RP1-102G20.4, RP4-800M22.4, AK2P2, MTATP6P13, DRC7, RP11-29H23.7, MIX23P3, AL132640.1, OR2L6P, RP11-536L3.4,
AC090945.1, RPL21P33, AC093142.2, TMEM89, RP11-512G4.1, AXDND1, RP11-466F5.4, EEF1A1P32, ADCY10, RP11-27M5.1, MTND3P17, AC067940.1, OR2L1P, AC007389.1, RP5-926E3.1, OR2L2, GS1-304P7.1, FCRL4, SAP18P3, AC073069.2, MYL6BP1, RPL39P18, OR2L3, CIMIP2C, HNRNPA1P59,
RP11-393M18.5, LDHAP2, NHLH1, SETP9, CCDC185, GABRR1, CFAP141, RP11-88L20.1, CLK3P2, RP11-564A8.8, MTND5P19, RP11-341N2.5, SLAMF6P1, PLGLA, KCNK2, MIA, RP4-775D17.1, RP11-6C10.1, AC092162.2, OR2M4, KRT18P52, AC066692.3, UBBP2, AC005042.2, AC108032.1,
MTCO1P54, GLULP6, AC007559.1, RP4-612B18.1, RP3-435K13.1, RPS29P6, AC016717.1, AC083855.5, SLC22A13, CDKL4, AC018867.1, RP11-107G24.3, AC110754.3, MTND3P5, AC068135.1, LYZL4, RPL23AP92, GCKR, AC104306.1, RP11-136C24.1, AC114760.1, ATP6V0E1P2, ECEL1P1, RP11-815I22.1, RP11-32P22.1,
MTND4LP14, DYNLT3P2, AC074290.1, CTD-2342N23.2, PCED1CP, MTND6P24, AC017028.1, GHC-210E9.2, PTGES3P2, VN1R20P, RP11-548N1.1, UQCRBP2, NDUFA3P3, FDPSP1, SNRPFP4, SULT6B1, RP1-206D15.5, XXCOS-LUCA11.5, NECAP1P2, RPL5P7, IL19, RP11-423F24.3, AC098828.3, KB-1592A4.16, RP11-26H16.4,
AC092664.1, TMSB10P1, CTD-2272D18.2, TMEM150B, FMO3, MAP10, AC005539.2, DPPA3P1, TAF13P2, AP000687.1, OSTCP2, AC013399.3, AC009477.7, AADACL3, RP11-134C1.1, RP11-311B14.1, NRBF2P2, RPL23AP60, SCTR, DAP3P1, AC008171.1, FO538757.2, SETP8, AC010150.1, AC017078.1,
AC006994.1, OR13Z2P, AC068042.1, MTND5P30, SSX5, C2orf66, APOC4, CATSPERE, RP11-760D2.13, CYCSP10, VDAC1P4, RP11-366M4.11, KCNK12, RP11-21M7.2, ZSCAN4, OR7E28P, KRT18P17, PGBD4P8, RP11-382D8.3, RPS15AP12, UCN, RP11-448G4.2, NBPF5P, OR7E121P, KLHDC8A

Transcription factor: VSX1 (visual system homeobox 1)
